GO term: cellular response to toxic substance
Species: Macaca mulatta
Database: Gene Ontology annotations
Description: Any process that results in a change in state or activity of a cell (in terms of movement, secretion, enzyme production, gene expression, etc.) as a result of a toxic stimulus.
Identifier: GO:0097237
Parent terms: is a response to toxic substance; is a cellular response to chemical stimulus
Child terms with annotated genes: cellular response to mycotoxin (1); cellular detoxification (92)
Aspect: biological process
Evidence codes: IEA electronic annotation

Genes annotated directly: involved in, IEA (5):
- EDN1 (endothelin 1)
- EDNRA (endothelin receptor type A)
- PINK1 (PTEN induced kinase 1)
- PRKN (parkin RBR E3 ubiquitin protein ligase)
- TRPA1 (transient receptor potential cation channel subfamily A member 1)

Further genes annotated to more specific terms (93):
A0A5F8AKU6, ADH4, ADH5, ADK, AIFM2, AKR1A1, ALDH1A1, ALDH3A1, ALOX5AP, APOA4, AQP8, ATP7B, CAT, CCS, CERS1, CLIC1, CLYBL, CP, CYGB, DUOX1, DUOX2, EPX, ESD, F6UJ19, FABP1,
GATD1, GPX1, GPX2, GPX3, GPX4, GPX5, GPX6, GPX7, GPX8, GSR, GSTK1, GSTM2, GSTM4, GSTO1, GSTO2, HAGH, HAGHL, LANCL1, LOC106996453, LPO, LTC4S, MAPDA, MB, MGST1, MGST2,
MGST3, MPO, MT3, MTARC1, NOS3, NQO1, NXN, PARK7, PGP, PNKD, PRDX1, PRDX2, PRDX3, PRDX4, PRDX5, PRDX6, PRXL2A, PTGES, PTGS1, PTGS2, PXDN, PXDNL, RAB40B, RDH11, RDH12,
SELENOT, SESN1, SESN2, SLC11A1, SLC22A2, SLC29A4, SLC39A8, SOD1, SOD2, SOD3, SRXN1, SUCLA2, SUCLG1, TPO, TST, TXNRD1, TXNRD2, TXNRD3
